Organism: Mus musculus
Source: DIANA-TarBase v9

Targets supported by HITS-CLIP (3):
Tnpo3, Epas1, Nfyb

microRNA: mmu-miR-293-3p
